transferrin transport
Sus scrofa, Gene Ontology annotations

The directed movement of transferrin into, out of or within a cell, or between cells, by means of some agent such as a transporter or pore.

Identifier: GO:0033572
Synonyms: melanotransferrin transport
Parent terms: is a iron ion transport; is a protein transport
Aspect: biological process
Evidence codes: IEA electronic annotation; ISS sequence or structural similarity

Genes annotated directly (1):
- TFRC (transferrin receptor): involved in, IEA; ISS

Genes annotated directly: involved in, IEA (4):
- DNM2 (dynamin 2)
- HFE (homeostatic iron regulator)
- LMTK2 (lemur tyrosine kinase 2)
- TFR2 (transferrin receptor 2)
